# positive regulation of glucose import

Organism: Homo sapiens
Source: miEAA, miRPathDB GO Biological process mature

microRNAs (12):
- hsa-miR-105-5p
- hsa-miR-126-3p
- hsa-miR-133b
- hsa-miR-138-5p
- hsa-miR-143-3p
- hsa-miR-184
- hsa-miR-19a-3p
- hsa-miR-21-5p
- hsa-miR-29a-3p
- hsa-miR-3678-5p
- hsa-miR-422a
- hsa-miR-451a
